Gene list: myopathy
Species: Mus musculus (genes given as human orthologs)
Database: Harmonizome dataset MPO Gene-Phenotype Associations
Description: A muscular disease in which the muscle fibers do not function resulting in muscular weakness. (Experimental Factor Ontology, EFO_0004145)
Link: http://www.informatics.jax.org/searches/Phat.cgi?id=MP:0000751
Set type: phenotype
Association: gene-phenotype associations from phenotyping studies of knockout mice
Measurement: association by various assays depending on phenotype

Genes (37):
LDB3, COQ9, ITGA7, RYR1, COMP, COL13A1, TRIM32, PLEC, TPP1, OBSCN, PDSS2, COL4A1, NOTCH3, STMN1, COL6A3, CSRP3, AGRN, CRYAB, SCN8A, TCAP, GAA, COL15A1, DMD, SLC25A4, CACNA1S,
LARGE1, MT-CO1, COL6A1, MTM1, CAV3, VCP, AR, LAMA2, SAMD4A, SCN4A, PLAU, DMPK
